Disease: velocardiofacial syndrome
Species: Xenopus tropicalis
Database: Alliance of Genome Resources disease annotations
Description: A chromosomal deletion disease that has material basis in da 1.5- to 3.0-Mb hemizygous deletion of chromosome 22q11.2 and that is characterized by variable developmental problems and schizoid features. Haploinsufficiency of the TBX1 gene in particular is responsible for most of the physical malformations.
Identifier: DOID:12583
Synonyms: CHROMOSOME 22q11.2 DELETION SYNDROME; conotruncal anomaly face syndrome/velocardiofacial syndrome; deletion 22q11.2 syndrome; Shprintzen syndrome; Shprintzen VCF syndrome; VCFS
Parent terms: is a 22q11 Deletion Syndrome
Evidence codes: IEA electronic annotation

Associated genes (9):
- chrd (chordin, gene 1): implicated via orthology, IEA based on Chrd (Mmu)
- crkl (v-crk avian sarcoma virus CT10 oncogene homolog-like): implicated via orthology, IEA based on Crkl (Mmu)
- ednra (endothelin receptor type A): implicated via orthology, IEA based on Ednra (Mmu)
- ess2 (ess-2 splicing factor homolog): implicated via orthology, IEA based on ess-2 (Cel)
- mapk1 (mitogen-activated protein kinase 1): implicated via orthology, IEA based on Mapk1 (Mmu)
- prickle1 (prickle planar cell polarity protein 1): implicated via orthology, IEA based on Prickle1 (Mmu)
- tbx1 (T-box 1): implicated via orthology, IEA based on TBX1 (Hsa), Tbx1 (Mmu), tbx1 (Dre)
- trappc10 (trafficking protein particle complex subunit 10): implicated via orthology, IEA based on Trappc10 (Mmu)
- ufd1 (ubiquitin recognition factor in ER associated degradation 1): implicated via orthology, IEA based on ufd-1 (Cel)
